Organism: Homo sapiens
Source: miEAA, NPInter precursor

microRNAs (1):
hsa-mir-196a-2

microRNA set: PAAF1
